autosome (GO:0030849)
Caenorhabditis elegans, WormEnrichr library GO Cellular Component AutoRIF

Set type: genes linked to the term through PubMed papers that mention both

Genes (24):
dpy-21 tra-2 him-8 tra-3 pab-1 mes-3 glh-1 spe-5 spe-44 glh-4 xol-1 mes-2 fem-1 him-6 him-3 eef-1A.2 rpl-11.1 vha-12 tra-1 her-1 mes-6 lem-2 mep-1 mes-4
